# nephrosclerosis

Organism: Xenopus laevis
Source: Alliance of Genome Resources disease annotations
Evidence codes: IEA electronic annotation

Hardening of the KIDNEY due to infiltration by fibrous connective tissue (FIBROSIS), usually caused by renovascular diseases or chronic HYPERTENSION. Nephrosclerosis leads to renal ISCHEMIA.

Associated genes (7):
- ace.L (angiotensin I converting enzyme L homeolog): marker via orthology, IEA based on ACE (Hsa)
- ace2.L (angiotensin converting enzyme 2 L homeolog): marker via orthology, IEA based on ACE2 (Hsa)
- ace2.S (angiotensin converting enzyme 2 S homeolog): marker via orthology, IEA based on ACE2 (Hsa)
- adrb1.L (adrenoceptor beta 1 L homeolog): implicated via orthology, IEA based on ADRB1 (Hsa)
- adrb1.S (adrenoceptor beta 1 S homeolog): implicated via orthology, IEA based on ADRB1 (Hsa)
- mthfr.L (methylenetetrahydrofolate reductase (NAD(P)H) L homeolog): implicated via orthology, IEA based on MTHFR (Hsa)
- mthfr.S (methylenetetrahydrofolate reductase (NAD(P)H) S homeolog): implicated via orthology, IEA based on MTHFR (Hsa)

Identifier: DOID:11664
Synonyms: Nephroscleroses; renal sclerosis
Parent terms: is a renal hypertension; is a kidney disease
